Organism: Mus musculus
Source: miEAA, NPInter precursor

microRNAs (1):
- mmu-mir-29a

microRNA set: Slc46a1
